Organism: Homo sapiens
Source: ENCORI (starBase), predicted sites supported by Argonaute CLIP-seq

Targets (2817):
PRKAG2, PDGFA, STK10, SLC25A23, TSC2, KCMF1, TP53INP1, GLUD1, TBC1D20, CNPY3, RPLP0, YIF1B, PAPPA, STAT5A, SALL1, STXBP3, SH2B3, LFNG, PIK3R1, GAA, RGS3, FSTL1, USP12, GMPPB, BRPF3,
NOB1, SNAP47, DIPK2A, CD46, CCDC28A, TMEM70, MMP3, TUSC3, AGPAT3, SLC60A1, CELSR2, DENR, ETNK1, CDK4, TCF3, HOXC11, DMTF1, MAMSTR, ATP1B1, SHROOM3, MYO1C, EXD3, CLDN12, GAPVD1, HBP1,
UBE2O, L1CAM, PTDSS1, SPRED1, CDC23, PPIH, HMGA1, MPHOSPH6, REV3L, ABCC5, ANKIB1, KCTD8, TLL1, USP3, EPB41L4B, TMEM127, BIRC5, RBFOX2, ZNF664, JUNB, BTBD3, TMEM245, ICMT, GNG7, CLOCK,
AC026954.2, MTMR3, SHOC2, DCAF10, TMEM181, UQCRC2, PIGG, POU3F2, TRAF4, PHIP, PLEKHB2, CUL2, TBC1D8, ZNF609, ARHGAP32, ZFYVE1, TTC17, NCKIPSD, KCTD2, IPO9, SLC66A1, EFNB2, JADE2, ARMCX3, DENND4B,
RPS6KA4, YWHAE, ERMP1, IGF2R, MIA-RAB4B, TICRR, RAPH1, DPYSL3, ATF7, MACC1, ESRRA, PLPBP, FNIP1, PPP1R3B, MAPRE2, TADA2B, ESPL1, BX470111.1, APAF1, MAP4K2, LMAN2L, PAFAH2, SCN2B, PAN3, G6PD,
EMC4, KLHL26, MMD, RPP25, MAFG, COL12A1, KCNK5, ZRANB1, CBX4, NECAP1, MAP1A, PCDHAC1, SLC2A4, PEX12, TSR3, MAP1B, SLC39A14, CHRM3, SUSD6, NBR1, KMT5A, ZBTB43, BCL2L1, MAP3K7, DYNC1LI2,
FRY, SLC1A2, IRAK2, PDCD11, PPAN-P2RY11, DCTN4, VAT1, TMEM41A, NUP160, TRANK1, DLL1, DNAJA1, ATL2, STX6, GFPT1, ADAMTS1, TSPAN3, PNPO, GOLGA3, ANKRD50, CAND1, SLC68A1, G2E3, TXLNA, AURKAIP1,
CNOT11, ATP2B1, LARP1, LUC7L3, MYL6, KIFC2, PLPP2, TRIM16, COMMD9, MAPRE1, CD2AP, KIAA0319L, CLDN1, IGSF3, ATP6V1H, SPRYD3, SHPRH, DRAM1, FOXO3, USP6NL, SPECC1L, ANKRD33B, LSS, UGGT1, SNN,
PNP, MYORG, TRAPPC14, SLC26A1, PPM1E, TBC1D2B, KDR, SLC7A5, PLPPR2, MBNL1, AL139300.1, PGD, ZNF134, GCLC, SMPD4, PAPOLG, EIF4E, HSPA13, DPP8, VWF, RCE1, PPP3CB, TRAPPC2B, CCNF, CRYBG1,
HDAC7, C11orf68, PCDHA5, ELOVL1, AC084337.2, SLC22A23, UBE2A, PCDHA4, CDCA7L, WWP1, RTCB, MBP, ACVR2A, CTH, BCL2L2-PABPN1, RAB4B-EGLN2, RBM7, XPR1, CRACR2B, ENC1, VPS4A, FHIP2B, SMYD5, ARHGAP19, RMP64,
EIF1AD, ARCN1, EMILIN3, MYB, RAMAC, HOXA3, CSRNP2, XPC, BCL7A, N4BP1, MAPKAPK3, TLN1, FN3KRP, ELL, CLCN3, MRPL11, SRSF2, VAMP8, TEF, DNAJB4, TGOLN2, PFKL, SMURF2, SENP5, PLPP1,
ATP7B, CCDC47, HMGB3, EFTUD2, PLXNC1, LTAP1, GLIPR1, SLIT2, ADGRL2, RAP2C, NFYC, IP6K1, SUMO3, EPHB4, LANCL1, ARFGAP2, MAPK8, FANCI, ZNF397, ADAT2, EPM2AIP1, CDK5R1, NBAS, HYCC2, EIF4H,
YIPF3, ZFP28, PAQR3, RNMT, XPO5, ZMYM2, SESTD1, EIF5B, MPP2, WIPI2, AKIRIN1, EPB41L5, SNX11, SRGAP1, SYNPO, NUP133, TMEM161A, GNA12, MYEF2, DIAPH1, STYX, PANX2, FERMT1, AC116366.1, SLC46A3,
THUMPD1, NUDT19, SLC2A3, CACNA1I, CAST, JADE1, TNS1, ZDHHC16, MCF2L, NAA60, IRS1, SLC66A2, ACOX1, YRDC, HP1BP3, PPP2R2D, IL18BP, MAMDC2, COL6A2, FAM89A, BTAF1, PRKCD, SMAP2, CLPB, ZNF652,
ABCA2, RGP1, NEURL1B, CHPF, ZNF445, LRIG2, CRK, WDR33, TFF1, MDN1, ERC1, TRAK1, PRLR, TM7SF3, KIF18B, HRK, GALNT7, MECP2, CAMTA1, TBC1D24, PKNOX1, SPTY2D1, TELO2, CDC27, CBX6,
BDNF, YTHDF1, VTI1B, MOB4, SP2, TSPAN17, SENP2, OTUD4, KLHDC3, ANLN, MICALL1, PHC2, COPA, PLXNA2, MAPK9, SFXN1, BSDC1, UBA6, SAV1, SLC39A1, SIAH1, PCID2, PEX10, PAK2, TMEM63B,
TARBP1, KCNH2, PHLDA3, ATP6V0E2, SNURF, PWWP2B, AKAP12, PPP6R3, TPRG1L, CYP26B1, AP3B1, PTGR3, HEG1, ATXN2L, MYT1L, PXDN, ARMCX1, KPNA5, PDLIM5, LATS2, RICTOR, PSME3, PTK2B, ZSWIM1, FUBP1,
KCTD12, DESI1, CMIP, SNX9, KLHL15, MATCAP2, NKX3-1, RNF125, VANGL1, SORT1, RASEF, ZNF623, MLLT6, GIT1, SEL1L, SLC41A2, SNX17, STMN2, NRBP2, BAP1, FAM241A, PEG10, GOLGB1, LTBP3, COPS7B,
FNIP2, BCAR1, ARHGAP35, CNBP, ZBED6, LRATD2, MRRF, USP38, CTSB, TMCC1, PIP5K1A, MST1R, AC046185.1, SNX4, MTSS2, GAS2L3, AJUBA, GATC, NPTN, GPATCH8, DAG1, IER2, PCDHA1, CYFIP1, MAGI1,
PRKAA2, IRS4, TMEM87B, GLTP, PURA, MAP1S, LMTK2, SCARB1, MAN2A2, RAD23A, FAM107A, ARMC8, TBC1D14, KMT2E, DDX54, RAB11FIP5, RGS5, SIRPA, AC068946.2, CACNA2D1, SUGT1, CHPT1, PLXNB2, NMNAT2, HSDL2,
PPARGC1B, DDX5, FASTK, ATP6V0B, PI4K2B, GCHFR, HAGHL, LARGE2, BICD1, RNF138, PTBP2, TM4SF1, CAP1, BLTP1, ORAI2, SCAI, LARP1B, CIPC, KLC2, ASCC3, ZNF367, SLC4A7, FLYWCH1, TRIM33, CREB1,
SLC38A4, ZCCHC24, LRPPRC, PRMT2IP, CDKN1A, KIF21A, FKBP1A, MT1E, MAP4, DTD2, STARD13, PFKM, DENND11, YWHAH, WNK3, TOMM6, CD37, ARSB, EEFSEC, KIF1C, SAT1, CEMIP, GSE1, PDCL, MRPL14,
CARM1, ZNF326, WDR20, VMA12, SELENON, WIPF1, SAMD4A, MGST1, DTX2, C1orf21, SACS, PPIL2, MYO18A, MAP2K1, CDON, XIRP2, SOCS5, NAA15, AK4, RRAGA, RBPJ, SLC19A2, USP24, PRR13, PRKAR2A,
APOD, EVI5, FOXF1, NUP50, VPS33B, ZNF217, KLHDC10, MADD, KLHL21, TLK1, WDCP, MAPK14, CBL, ZDHHC23, KATNB1, SLC7A6, PHACTR2, ZNF362, C5orf24, ACSL1, AADAT, GATA4, RHOG, MFAP3, SLC25A38,
ACVR2B, SNRPN, TNKS, FARSA, BET1L, TRAPPC10, CACNA2D3, KHDC4, XPNPEP3, IL1R1, RAB10, ENAH, MTRR, TRAM1, AK9, OAS3, SH3PXD2B, KCTD20, GLIS3, MTCL1, LDOC1, ACSL3, TMEM184B, CTTN, GNB1,
FKBP10, RTN4, DYNLT3, MAP2K2, AC124312.1, EIF6, ERI1, HAS3, PPM1H, POU2F1, SKIL, GDA, IL10RB, WDR37, DOT1L, ATP1B2, PDPK1, QTRT2, CGGBP1, GSK3B, ATP5MC3, RBM47, GAK, ZNF701, UHMK1,
RAB40C, ZBTB34, AKAP10, CPD, DUS1L, KIF2A, PPTC7, AC093884.1, NPR3, TMEM255A, CDC42EP2, MICU1, NSD1, PCDHA3, ST3GAL4, ALPP, ATP6V1C1, ATG14, TMEM138, LY6E, PLEKHA5, DENND6A, ZKSCAN8, BLOC1S6, BOD1,
RORA, KANK1, TMEM183A, TCP1, HPS3, GMEB2, FIGNL2, HEY1, CAPRIN1, CA12, FHL1, ATP11C, PTPRD, SNAP23, DENND4A, KCNC4, DOP1B, AFAP1, GNPTAB, RHOF, ATOX1, DCTN1, STK33, BCL2L2, RBM15,
TSC1, TRPC4AP, ADD1, MAP7, SEMA7A, TBC1D16, SLC35F5, CRTC3, GPAT2, THEMIS2, ZNF518A, ECPAS, DPAGT1, DUSP1, PCTP, TMF1, SMAP1, AC132217.2, GALC, NOL4L, GOSR1, STAM2, SNX1, ESR1, UBE2Q1,
TRIM66, SVEP1, TBC1D9, CCT7, SNRPC, SEC22C, EIF4G1, KAZN, ZBTB46, PIM1, SVIP, PTK7, TMPPE, FURIN, CBFA2T3, UTP25, XRCC2, KCNG3, ELAPOR1, CHM, ZIM2, NECTIN2, DMPK, BID, KRAS,
PPARA, CCNT2, SLC25A39, BTG2, GORASP2, RLIM, LY9, PALD1, RPRD2, SH3BP4, SEC14L1, CCNYL1, BBC3, SHMT1, RBM4B, SIK1, HADH, GRIA2, ACSS2, CKAP4, MAPK1, WSB1, NPRL3, ILRUN, LRRC14,
QARS1, FYN, GPAT4, RNH1, JOSD1, LUZP1, UPF1, VTA1, BCAS1, CHST3, TBK1, IAH1, SLC35B2, UHRF2, MORF4L1, VPS50, NF2, TNRC6A, MYH10, SMG5, HIC2, ANKRD39, ATXN7L3, DCAKD, DVL3,
CHD3, UBFD1, MYBL1, SATB2, FBN2, MED22, NUP98, SLC39A9, RPS6KA3, SNX16, USP9X, FEM1C, C11orf24, PXDNL, CA8, PPP1R9B, CYBC1, EDARADD, ATXN7L3B, SGMS2, CHP1, PANK1, EIF4EBP2, PTPRJ, TBX2,
CHUK, HMGXB3, ISCA2, ABHD2, MN1, RBM24, NEMP1, CLIP4, MTMR9, ETS1, RANBP3, TBC1D7, SBNO2, PTBP3, NFKB1, PHKA1, MAP2K7, KLF7, VEGFB, ARL8B, ANKRD17, TSPYL4, ATAD1, C15orf40, ALG10,
ADARB1, ASB13, OGT, SAMD8, COQ6, JAGN1, FAM81A, HNRNPA0, ARL5B, EZH1, NPLOC4, GTF3C5, FAM133B, SNTB2, LTBP4, KDM6A, RNF38, SEPTIN3, PTGS2, STX1A, YWHAB, SPRTN, CEP350, AP5S1, VEZT,
NID1, LRP6, PMPCB, SERF2, ENSA, TIGAR, SNRPA1, TBCC, NBEA, HEATR5A, PTGFRN, SRRM1, MTARC1, PPP2R1A, PABIR1, TOMM34, ENTREP3, CPEB4, SETD1B, FXR1, SCAMP4, CDC25B, BTBD2, GNAQ, ARHGAP5,
SYNRG, RALGAPB, ZNF148, SPTBN1, SMAD5, DVL1, PIK3C2B, ATP13A2, CBX5, TOP3A, DAPK1, DAPK3, AP1G1, CHD6, PRKAR1A, VTCN1, CHST14, IPPK, NOTCH2, URGCP, BPNT2, ZNF117, ESRRG, UGT8, CHORDC1,
NBN, TMEM87A, STAT3, CA2, MOSMO, GBF1, USP25, PEX26, NUDCD3, HELLS, HSPB7, ZNF106, KBTBD2, VTI1A, BCL2L13, STK17A, CREG1, TUBA1A, ARHGAP26, PLA2G15, SLC7A2, CDC37, CCDC174, SLC25A37, PMP22,
PIGB, BHLHE40, SFXN2, CARHSP1, RANBP10, SERINC2, TIMP2, RGMB, SLC35A4, XRN1, CEP20, SOWAHC, PTPN3, KCNC2, SGCA, SOD2, CSTPP1, ARNT, RAB22A, KCNJ11, ADAMTS5, MTPAP, EXT2, GRIN1, MGAT4A,
DSG2, PPM1D, DOCK5, MMP16, CDK11A, PRSS22, FBXO3, APC, AP1S2, G3BP1, NCS1, FSTL4, SUN1, RAI14, MBNL2, MRPS23, HINT1, NDUFA5, SLC5A3, CLTC, GPBP1L1, AGAP3, ECSCR, IRF1, SAMD10,
TNPO1, TANC2, C18orf32, HABP4, EXOC7, HELZ, UBE2QL1, YIPF6, PC, MCM2, COBLL1, SEC61A1, VASP, MYO5A, MANBAL, TOB2, ARIH1, GBA2, CSDE1, PRKACA, C2orf42, CNOT7, MSL1, SERPINB2, TCAP,
ST3GAL1, USP42, FADS2, SLC47A1, INCENP, TSPYL5, SUCO, HOXA10, ABCB8, PHAF1, NCAM1, SH3BGRL2, SRXN1, RHOT2, AMMECR1, NFIC, LLGL2, SPRY4, SLC38A12, RBM33, PHYHIP, ZFHX4, CYREN, NUP58, PLEC,
HNF4A, AP1S3, PKD1, ARPP19, SESN2, RPL28, USP13, BLOC1S5-TXNDC5, TATDN2, UBE2Z, XRCC5, IFRD2, TMEM258, EIF2B1, DKK3, ARL10, TARS2, EZR, CAB39, AC007192.1, COA7, PDIA6, CDS2, MRGBP, FNTA,
MRPS2, B4GALT5, POLE, SF3A3, TNFAIP3, CAAP1, PTPRN, PECAM1, TRAM2, WASL, ISLR, SRPRA, GABARAPL1, ZCCHC2, TFG, MED13, TMEM268, ACP2, PLAGL1, CCND1, RNF216, TFAP2C, CRELD1, CDC25A, HMGN1,
KCTD5, GNG12, OXSR1, WBP2, LRRC58, E2F3, COL1A1, ALX4, EPHA7, SLC9A1, ARFGEF2, PIAS1, ZCCHC3, EPB41L1, ZNF512B, ENTPD7, TMEM123, IFNAR1, GID8, PIDD1, FBXL18, RASGEF1B, ID3, ARHGAP12, TMUB1,
ITGA7, ZNF501, PAFAH1B2, TMED10, LURAP1L, MED1, NOC2L, ELL2, RBM39, BACE2, RMDN3, IVNS1ABP, POF1B, CD151, SALL2, STXBP1, PTPN1, NUAK1, LIMD1, PCDHA13, GRAMD4, DOLPP1, TMEM100, ASXL1, RNF213,
SLC39A10, GNAL, PCDHA12, PCDH1, PLD1, WNT5B, ENPP4, BCL7B, ZNF346, CCNG1, AMIGO1, PARD6G, CDK12, DEDD, AC006030.1, ALDH3A2, PCDHA6, TMTC4, DNAJA4, UNC119B, TET3, CCT2, ASB1, PRPF40A, JARID2,
RAB6B, TNIP2, FGF9, MCFD2, NMT1, CERS1, GFM2, PLBD2, ZDHHC24, PDE4A, UCP2, KPNB1, BLMH, UPF2, KIAA0408, PSME4, RRAS2, ALPK3, SCN2A, PPWD1, HAPSTR1, PDK2, APOB, OSBPL3, PLEKHA3,
B3GNT2, RACGAP1, ATG4A, MFSD12, OBSCN, KCNT2, ARL2, ABCB1, TAOK2, CD44, FDFT1, EIF4B, RPTOR, TAF7, OMG, GNAS, GPR157, HMCES, DICER1, MIB1, HSPA8, TXLNG, ING5, PPT1, TP53BP2,
IVD, NSMCE3, UBE2R2, PITPNA, ENG, LSM11, DAGLA, PKN2, PDK1, PRELID3B, PHB1, DYRK1A, TXN2, PARD6B, THAP6, DCAF7, OSTM1, THRB, ZFAND6, HOXC8, GPR180, MYO1G, ADNP2, GLCE, PTPN12,
IGHMBP2, SYNJ1, GRB10, EIF4G2, CDCA5, SYVN1, TMEM45B, ALG3, OTX1, U2SURP, POPDC1, QSER1, ATG7, MTPN, RBSN, BTBD7, NHLRC3, MLLT1, APLP2, BCAP31, MAPK3, PEAK1, ORMDL3, BAG1, SLC15A4,
PROM2, LMBR1L, SSU72, GRAMD2A, SLC25A22, AFG3L2, IPO4, PI4KB, CPSF7, AC010422.8, TMEM130, STK38L, SRRM4, AMOTL1, CBX2, LTBP1, FAM219B, PGAP6, RBBP6, ARHGAP18, TMEM167B, RPS6KB1, PDXDC1, TBL1X, PIK3R2,
MCC, ANKRD28, AGFG1, NDST1, SACM1L, AKT2, ANKRD40, FOXP2, BRK1, PANX1, GPRC5A, SCAMP3, GPC3, SDHAF2, FAM78A, HMBS, AMT, DYRK1B, ATPAF1, TMEM219, TNIK, HIPK2, MRPL4, NRARP, CDC42,
KIF3B, FAT3, COPS7A, KLHL28, FRS2, PPIL1, WDR83OS, SF3A2, PPFIA3, FBXO10, ATP6V1B2, FAM168A, RAB11FIP2, ZKSCAN2, RNF123, RNF114, SMAD3, SRPX, PDS5B, GOLGA7, RTF1, PLA2G12A, ATXN7, JAM3, ABCF3,
NRBP1, VPS51, IARS1, UBE2K, TRMU, APLN, VMA21, CCDC59, ATP2A2, ACTR1A, DEF8, SPEN, C1QB, SLC25A36, PFKFB3, UAP1L1, ITPR1, NR2F6, RTL8C, GOLGA1, HIPK3, TENM2, WEE1, LYPD5, SNCG,
RNF152, CLTB, ERCC2, GSTCD, BCL2L11, ATIC, CALU, EXOC2, RABGAP1, NAPG, SURF4, CTDSPL, PLEKHA1, PPIF, FGFR3, PRDM2, KATNAL1, MON2, DCUN1D4, POLR1F, PSAP, RETREG2, FGFR4, PON2, STX3,
KMT2A, WDR43, PDP2, SIDT1, MEPCE, PRKCI, B3GALT6, TMEM178B, SBNO1, ANKRD11, GCC1, VANGL2, SREBF1, SMIM13, NKAP, TCAIM, SIX4, AP2A1, HAS2, ZNF771, FMNL3, TMEM135, XPOT, EPC1, OXA1L,
PAM, ARL1, DGKE, GNS, SULT4A1, UTRN, NR4A1, CPSF6, WDTC1, PGS1, API5, MAPK11, GOLM2, CTC1, BICC1, NCAPD2, MTMR1, EFNB1, OXSM, ZFAND3, ELF4, QSOX1, CARNMT1, TAF9B, HGSNAT,
C1QTNF5, ZFAND5, DNAJC16, SLF2, IRS2, CD164, TTC38, STRADA, LRRC3, CCSER1, RIMKLB, MKNK1, VPS26C, TMEM109, RASSF8, SMARCA1, UBE3B, DCUN1D1, STK38, PCDHA10, TNFAIP1, AKAP13, CDC42SE2, MMACHC, KPNA6,
TTN, TRIP11, MYO5B, PSMD4, ZYX, FYCO1, TOR3A, CDK6, SPTLC1, SSH3, BACH1, BPTF, TRIM37, SLC35G1, FOXO1, VCL, EIF2S3B, FNBP1L, PLSCR4, FBXO33, UBE2I, CCDC6, COP1, AP3M1, CSRNP1,
AUP1, MMS19, CCDC78, FAM199X, NTRK2, TPM3, TBC1D25, HLA-DQA1, DLST, PLXNA1, POLDIP3, DSEL, THSD4, RTF2, EXTL3, ZDHHC17, DDT, LRRC57, ELK4, PLPP3, RGS2, ZNF142, HOXC13, ADGRL1, GET4,
DGCR2, OTUD7B, MIDN, WASHC4, NUP210, ONECUT2, DEK, CMTM4, PNRC2, TMEM43, HSPG2, ZBTB11, WBP1L, TTC39C, DUSP6, RANGAP1, FBXO22, FBXO21, PEX5, CYB561A3, PRUNE1, GPX1, ZFP1, SETX, ZNF280D,
SCAMP1, PRTG, FECH, REXO1, RNF10, CALM1, LIMS1, PEDS1, GRB2, ODC1, STX4, UBN2, LPIN2, MAP3K9, KCTD3, FNDC3A, HGH1, MGRN1, MTA3, TRMT112, PPIG, FAF2, RAB14, PPP1R12B, SRP68,
TSC22D1, RHPN1, PIEZO1, AMMECR1L, DLG3, ADAMTSL1, ATXN1L, SCAMP5, NPEPPS, BICDL1, TBL1XR1, ZNF592, LAMP3, PER1, AGO4, PABIR2, CDV3, HMBOX1, PNISR, G3BP2, AKAP11, KIAA1671, ESRP1, CDC14A, ZNF275,
TXNIP, MED15, MME, PBDC1, CAPZA2, NAA40, ATP11A, ARK2N, DMTN, SHC2, MECOM, CCNT1, SRSF9, RUBCNL, POM121, PCDHA2, HUWE1, SLC44A2, FRMD6, LRSAM1, PDIA4, USP19, PFKFB4, EGLN3, SEPTIN11,
SREK1, DUS4L-BCAP29, MTFR1L, IRF4, LAMTOR4, PDCD4, FHDC1, CD99L2, SP1, PEG3, HIRA, ARHGEF9, EDA, TMEM161B, PTPN4, SLC67A2, CLU, ITGB8, COX10, PHACTR1, ZBTB7B, ZBTB40, SLC16A6, SESN3, CD58,
HELZ2, MRPS18A, AP1S1, TFRC, CRKL, MBTPS2, SLC45A3, BTRC, TUFT1, SOCS6, H2BC21, GIGYF1, SCOC, SLC29A2, BRI3BP, ACVR1B, NFIX, CFAP45, BRD1, ACAD9, GMPR2, ZNF704, NDUFS7, ARHGAP1, AREL1,
IKBKB, NARF, SESN1, RSBN1, ZCCHC4, PPP2R5C, USP31, HTRA1, CANT1, BOLA3, NFATC2, PKDCC, DHTKD1, ANXA11, SLC6A11, PCSK6, NISCH, PCDHA9, TMEM41B, MINK1, PXN, ATG13, CHIC1, OCRL, PPP1R21,
PDIK1L, TSC22D2, RAB23, KIF5A, NUAK2, METTL16, FUT1, NPC2, DLD, ZMIZ1, TPT1, PPP1R16B, EXOSC2, MPZL1, MRPL50, CRAMP1, LRRC47, RET, SUPT16H, NAE1, MPC1, KITLG, SCRN1, USP22, ANKRD46,
AQP11, CCDC85C, ERLIN2, CYFIP2, SRCAP, ENTR1, IL6R, TARBP2, NUFIP2, WASF2, GRAMD2B, COL4A1, GRK2, DUSP3, KXD1, TMEM121B, WBP11, NFAT5, ZMYND8, TACO1, BTLA, UQCR11, PALS1, INSR, CEP85,
RCOR1, SMYD4, DUSP2, UNKL, SPARC, RNF43, CAMSAP2, ETFRF1, ERRFI1, TGFBR3, CRLS1, PDE3B, MTCL2, TPPP3, UNC13A, CKAP5, PTCD3, THY1, VDAC1, IKZF2, RNF144B, WDR47, TNFRSF10B, YTHDC1, PITPNM3,
DACT2, SCAP, CIAPIN1, PDK4, PCDHA11, CEP170B, PLRG1, EN2, NSMF, ZNF627, NHERF2, NIN, SDC4, FBXW7, CADM1, FKBP1C, NTN1, XPO6, RTL10, CERK, PIM3, GPR137, ZNF503, ITGB5, SNRPB2,
DDX6, RHPN2, ROBO2, PPP1R2, SLC30A4, CCND2, PCDHA7, ABCF2, COG3, SEMA6D, AHNAK2, SLC38A9, ZFR, GOLT1B, MRPS16, SOX6, PGAM5, PEX19, P2RY11, SETD7, KIF1B, TNFRSF1A, CPEB3, MIER3, FASN,
TRIP10, SETD3, REEP1, SLC9A6, IPO8, SMAD7, GPM6B, TACC1, APMAP, SINHCAF, MOB3A, RYBP, GNL3L, CARS1, RUNX1T1, KLC1, ZBTB47, PPM1F, SDC2, DIRAS1, IFT122, HMGXB4, CFLAR, DCTN5, AC012488.2,
NACC1, TRABD2B, ESYT1, KIF5B, POM121C, GORASP1, DYNC1I1, DCP1A, AL358472.7, PALM2AKAP2, SHISA5, POLR2D, LMOD1, TP53INP2, BAZ2A, TTL, SLC7A1, PCYT1A, SBF1, PPP3R1, ADAM10, ANKRD12, PAFAH1B1, NUP188, FAM135A,
C9orf40, CLCN5, SH3BP5L, MARCHF4, FAT4, TRIM35, DOCK4, TMBIM6, TFAP2A, TEAD1, GPR63, SEH1L, TXNDC5, HAUS3, CYBRD1, PTBP1, RARG, VPS37B, MT2A, TSEN15, CLDND1, EGLN2, MED26, IGF2, ANAPC13,
PLEKHG3, GPR27, RPRD1B, MTMR4, AC104452.1, ALDH3B1, RPL14, BACE1, CDK19, CLDN4, GATAD2A, WNK2, UBAP1, NEO1, SON, PTPA, WDR82, LAMP2, NT5C2, CHMP4B, CNRIP1, AGO2, MAP3K21, CHD2, SKI,
RARB, AFF4, KPNA1, SYPL1, KCNN4, FGFR1, NUCKS1, FOXP4, TYRO3, SEMA3B, ZNF532, CHID1, PDRG1, FSD1, SELENOI, PPP6C, DNHD1, TAOK1, ZNF264, ACO1, PCNP, SOX13, ATG9A, FAM110C, CYP2S1,
FAM107B, DDHD2, IRF2BP2, PHF20, CCNE1, GANAB, ABLIM1, MAP2K3, CEP43, HTT, EIF3A, SPATA2, PIP4K2C, DNAJC5, PLEKHH1, PSKH1, RAB1A, ELOVL5, SH3PXD2A, CD48, RAF1, LRCH4, VCPIP1, APP, GUF1,
CACUL1, HACD3, CDIPT, H2AZ2, RHBDL1, SIPA1L2, RHOBTB3, WAPL, PPIL4, ATF6, SMAD2, AKT3, C12orf76, INO80B-WBP1, ABL2, ZC3H15, GOLGA2, PARP16, RIMS3, GIMAP1-GIMAP5, YIPF4, DDX3Y, RNF111, ZSWIM3, FBXL20,
SEC24A, TRIB1, ENTPD4, PRKAA1, TTC23, TVP23B, MTHFR, MZB1, MPRIP, CTDSP2, NECTIN1, PAICS, JUP, ACBD5, PPM1A, STX5, RECK, ZBTB20, DZIP1, ACTR2, EPG5, TCF12, WWP2, MARF1, PIP4P1,
FAXC, SLC30A10, SLC6A8, STXBP5, TTPAL, CTSF, SLC35E1, SMARCA5, IST1, ETV3, CELF1, ZNF212, ETV1, SLC11A2, MON1B, TNFRSF10C, ZNF267, GAN, PRPS2, SLC12A2, TBCCD1, RRAGC, LIPH, ZER1, CPNE1,
SYDE2, KIF1A, COXFA4, NALF2, CREBZF, ECHDC1, POC1B-GALNT4, VAPB, COPZ1, NCBP2AS2, ATAD5, MYADM, RAB8A, SPPL2B, BRWD3, LSM7, AP001931.2, CDH1, OLR1, RTN3, CREB5, CIC, HID1, PPP1R13B, ADGRG6,
NDRG4, TBPL1, WNT3A, PCDHA8, CGN, SVIL, BZW1, PLAG1, PDZD8, PAWR, PDPR, EMC6, XPO7, NFATC3, AGO1, NFS1, UBR3, CHD9, CD274, PTCH1, BCL2, CANX, DNAJC9, SPINT2, RAPGEF1,
CREB3L1, NRP2, PHACTR4, KCNK1, TMBIM1, RMDN1, TRIM11, SHC3, UBTD1, PFAS, APH1B, ASAP1, NACC2, TSPAN7, RAPGEFL1, GTF3C3, REEP3, ERG28, RSF1, ZDHHC18, KPNA3, C1orf226, NFIB, CC2D1B, CEBPZOS,
SLC22A17, MCU, FAM50A, NHLRC2, THEM6, IRF2BP1, GPR153, ZFHX3, CYB561, MTAP, SERP1, CARD10, ANP32E, FAM222B, STX16, ZNF622, ARRDC4, PDE4D, SYS1, MPP7, MED11, FHIP1A, TAB3, RBMS1, KMT2D,
ZNF286A, PLPP6, NAT10, DYNLL2, CBFB, NLRX1, TRIM44, ANKRD13D, CEMIP2, E2F7, USP15, CTDSP1, TECPR2, TOMM20, SLC44A1, TOR4A, LAPTM5, PELP1, FKBP5, KMT2C, WNT10B, LRPAP1, CDADC1, MED24, MIDEAS,
GNAI3, ASPH, PABPN1, ITGA2, OBI1, RTTN, SPTAN1, GALNT4, CNKSR3, HOXD1, SRSF1, SCD, SLC31A2, RAD9A, IQGAP1, PCGF5, PEX13, ATP13A3, YAP1, ABI2, DPY19L4, BAG3, BRD4, CCND3, DPYSL5,
NCOA4, ASNSD1, SLC41A3, MAU2, ILF3, CEP170, EEIG1, DCAF1, ENTPD5, ZNF428, SRP72, TBC1D10B, RAI1, CTBP2, ATP2B4, CDS1, PYCR2, SEPTIN2, CNOT6, PLPPR4, BAG4, SGK1, ENTPD1, FUZ, CCNJ,
CLCN7, CNOT6L, ST6GAL1, NF1, TGFBI, SREBF2, JPT2, CAMKV, PYM1, DCAF8, NRN1, CASK, RAB1B, CLDN6, CDC14B, DHX33, IGF1R, AMOTL2, PPP2R1B, CLN8, GFAP, SLC38A1, CNPPD1, ANAPC5, TMEM33,
ZBTB37, RAB8B, SYDE1, LOXL2, TMEM250, ALDH2, ROCK2, SNRK, GOT2, ENTPD6, PLEKHG4, DEPTOR, FCF1, SWAP70, SMURF1, TSC22D3, AP5B1, THBS1, ZSCAN25, ZMYND11, OTUB1, ABTB2, UQCC1, AP2B1, BLCAP,
AL441992.2, UFC1, ANKRD13B, RBM12, BAHD1, FREM2, HIC1, PIP5K1C, TSPYL2, NYNRIN, AMOT, MNMIP1, FLCN, GDI2, UBL3, CAP2, DDIT4, GALNT1, RNF24, BGN, FHL2, GRK3, IL17RD, TNRC6B, SLC25A32,
ZBTB44, DHCR24, CAMTA2, RIF1, RELN, LATS1, GATA2, RAPGEF2, RIC1, TPM1, CTNNBIP1, SUCLG1, MOB3B, IFT57, AF241726.1, BIN1, NRDE2, DIXDC1, CYP1B1, KPNA4, TBC1D31, DLL4, YOD1, ARL5A, IPO7,
PCGF3, PCDHAC2, CCDC86, CTTNBP2, RAB11FIP3, IL2RB, INTS11, RHEB, DLG1, CDR2, BRWD1, ZNF202, JPH1, FRYL, RNF149, RAD50, MLXIP, FBXW11, SLC1A5, CEP55, BAIAP2, SSRP1, AL049569.3, NAA30, TSPAN5,
CHEK1, ZSCAN9, HK2, AC004687.2, AL121758.1, ZFHX2, PIGS, STK40, POLR3D, MPZL3, GPR107, CPEB2, LRIF1, CDKN2A, AC253536.7, SLC2A8, HECTD4, AXIN2, CARD19, TPM2, LYPLA2, UBE2B, ATP5F1A, AAK1, ARID1A,
NCAPG, AL163636.1, FGF2, SSH2, STIP1, MXD3, TRAPPC4, ATP6V1G1, LITAF, COL1A2, MLEC, SPOUT1, TGFBRAP1, GCC2, FAM91A1, SRSF11, MAP3K2, RARS1, GOLGA4, BRI3, UBE2V1, UNG, LRP1, ANKFY1, SOX5,
ZDHHC22, TGIF2, NPM1, IRF2BPL, PIAS2, RAB21, LMAN1, LAMTOR3, GTPBP1, IGF2BP3, ANGEL1, BCL9L, PSMD9, DLC1, FLOT2, GYS1, SLC6A15, PROX1, PRRC2C, MCRIP2, AL136295.4, CIBAR1, AL096711.2, STMND1, CXCL5,
AGPAT5, AAGAB, PARP12, AHCY, GSPT1, FNDC3B, RELT, GGA3, CSF1, LAMC1, CDCA4, RFK, RNPS1, FEZF1, PVR, SETD5, CCNE2, ADRB2, FXR2, DGKD, MACO1, HMGA2, CMPK1, GOLIM4, OIP5,
YWHAQ, RUSF1, CLSTN1, JCAD, ALKBH5, HK1, CNTNAP1, STX17, EIF1AX, SYT14, CSNK1A1, DHX30, AP3D1, PPRC1, PHF19, ITSN2, POLR1D, EFCAB14, SLC6A9, SELENOS, EVL, ERGIC1, TBP, SMARCD2, P3H3,
ALDH1A3, RBM20, ARHGDIA, ANKRD52, PAGR1, RFWD3, POLR1A, TCTN1, ANK3, MSN, TBC1D13, XKR8, AL031708.1, NEDD4L, ZFYVE26, SEMA6B, ARMCX2, DDX3X, TULP3, DNAJC24, HSPA4L, CHRNE, P3H2, MAP3K13, EDC3,
VPS36, NMD3, PEDS1-UBE2V1, TMEM154, GLS, TOLLIP, FERMT2, CAVIN1, NARS1, GID4, ALB, EFNA3, MIGA1, SLC9A8, TLE4, LIN28B, MTURN, AR, STARD7, LRRC32, ADCY6, RPL17-C18orf32, HIVEP2, PRDM4, ADGRA2,
TFCP2, CAMSAP1, LRRFIP2, PHLPP2, SLC30A7, NR2C2, AC106886.5, SQSTM1, CX3CL1, POLR3F, RNF168, SF3A1, CREBRF, PIK3C2A, ZNHIT6, CHAC1, RBL1, FLNB, BCL9, SIK2, MNT, PABPC4L, STK35, RHOBTB2, MRPS25,
PERP, RAB9A, SLC22A15, CYP3A5, AMER1, UBE4B, ELOVL7, GDF1, LRCH3, SLC75A1, AASDHPPT, OGA, OAF, NEURL4, BLTP2, GPAM, AVL9, HNRNPA2B1, PISD, ELMO2, ZMAT3, CENPB, CCDC88C, CYP27C1, NSD2,
WBP1, RBM23, TNFSF9, NEBL, NAA25, ITPRIPL2, QKI, MRPL35, ADRA2C, PTPRF, IL4R, SRPRB, IHH, TMEM229B, STRN4, NIPAL3, C2orf68, ARFRP1, LAMP1, PAG1, CLASP1, ISOC1, TIMM10B, TFAP4, KIF23,
CDC42BPB, RNF8, CERS6, CLUH, LRRTM2, UBE2D3, NHSL1, MAP3K4, VEGFA, NRXN3, ZNF462, NT5DC3, ZKSCAN1, MEX3C, FOXD2, KDELR2, MRPL19, GLT1D1, LRP8, AEBP2, BUB3, LRRC1, ZNF91, UBE3C, DBI,
ZBTB5, FHIP2A, GABRA1, ZSCAN22, PANK2, ELMOD1, PNPLA6, B3GAT3, RASSF5, CMTR1, PPP1R14C, MTR, ERAP1, PRKAB2, RNF217, KDM7A, ZBTB16, EXOC1, CNNM2, MYLK, ANKS1A, PSMD7, PIM2, EEIG2, COL8A1,
PAX9, SSR1, AL365205.1, RNASE4, TMEM259, LCOR, RNF44, MIEF2, PCMT1, NABP1, TMED9, RAB4B, ADAR, COQ9, EDRF1, USP14, WDR75, WARS2, LRIG1, KHDRBS1, TOM1L2, DDX21, PIKFYVE, AC012213.5, PSAT1,
PPP1R12A, AC018809.3, GAREM1, PGAP3, HS6ST1, CDC37L1, PLXND1, SOS2, CDK17, BTF3, CNNM3, FOSL2, SUZ12, LMAN2, FAM193B, TEPSIN, UNC5B, NNT, DNAJA2, PPM1K, MRPL37, HDGF, M6PR, TFPI2, SFT2D3,
SLC5A6, MAFK, DCP2, SRPK1, SORBS2, ZBTB33, ZBTB10, AP000944.5, MEF2D, UFL1, RGMA, FOXK1, FLNA, TK2, USP32, PPP1R12C, FZD6, CKB, SPTBN2, MKX, BRMS1, CMC4, RAB3B, ERF, RAB11FIP1,
CD80, ASH1L, SLC10A7, ATXN2, PRR11, VAC14, LCP1, RBM25, UBN1, SERPINH1, FADS1, ZNF33B, IFNLR1, NIPA1, UBE2W, KLHL18, FAM219A, MFRP, SMPD1, USP53, ZC3H11A, SLC20A2, ZHX1, TMEM184A, CHMP3,
TCF4, MIER2, VSIG10, ZC3HAV1L, STEAP3, B4GALT1, NFE2L1, NXPH1, ACSL4, RRP1B, PHC3, SLAMF7, SH2D3C, CENPT, SRSF5, FAM234A, NCOR2, A1CF, LCORL, AFP, ZNRF2, FZD4, DYRK2, RGL1, PYGO2,
DNM1L, CTNND1, TMEM126A, HNRNPDL, ZC3H12C, PDP1, PDAP1, PPARGC1A, MOV10, GIMAP5, ECHDC3, POLD3, QPRT, UBE2Q2, RAB40B, NAV1, RREB1, CRIM1, GTF2H1, KDSR, TBCEL, QSOX2, UBE2H, UBE2E1, ZNF436,
CAMK2A, DDX52, ASPNAT, ZNRF3, CABYR, HECTD1, PPP1CA, VAMP1, ZNF678, UBE4A, SLC36A1, MAPKAPK5, CREBL2, ZBTB39, DDX17, IRAK1, ARHGEF12

microRNA: hsa-miR-424-5p
